# HM7

Organism: Homo sapiens
Source: Harmonizome dataset Klijn et al., Nat. Biotechnol., 2015 Cell Line Gene Expression Profiles
Set type: cell line
Association: gene-cell line associations by differential expression of gene across cell lines
Measurement: gene expression by RNA-seq

High-mucin variant cell line, derived from parental cell line LS174T. (BRENDA Tissue and Enzyme Source Ontology, BTO_0002921)

High expression (821):
CLCN3, LINC03040, H1-0, GCAT, ATP2C2, GRPEL2, AARS1, PCK2, NSMF, LRRC75A, ATP1B1, ETHE1, HINT3, GCC1, GCC2, ATF4, GFPT1, MUC6, KDM7A, LOC730081, KIF5B, STAG1, SLC35A3, RHBDL1, SPTBN1,
GSTK1, NFU1, H3-5, KCNQ1, KLF3, GTF2IRD1, PHGDH, ZBED3, AP1AR, TRIM2, PFKL, ANKRD11, SH3D19, GJC2, SMIM3, DDIT4, TACC2, TRIB3, CLDN7, NOS3, CBX8, ULBP1, C9orf152, HSD17B4, NCOR1,
AGAP1, PSAT1, ASNS, SERPINB1, MAP2K6, LOC100506248, LONP1, TRABD2A, RASSF3, CHTF8, MTHFD2, ARPIN, ROCK1P1, TOM1L1, OLFM2, OSBPL5, NRARP, CASP6, THRA, MPND, CEMIP, TRIM54, ZNF562, NAIF1, TUBE1,
GMDS, SHMT2, SNORD49B, EPHB3, SNORD58B, AP1S1, SARS1, H3-3B, PCCB, CES3, CTBP2, TIMM44, MSRB2, SLC9A3, SNHG8, TES, LRP4, KCNQ1OT1, ATG9B, ETV4, PPARA, DCTN4, CKB, DNASE2, CHAC1,
TSLIG3C, CDC25C, PEX7, KLF5, LRP4-AS1, SNHG29, KDM7A-DT, APTR, TCP11L2, SLC12A2, CEBPG, R3HDM4, HSPA9, TTC39B, IL15, BBC3, AXIN1, SLC9A3-OT1, RTCA, NOX1, NET1, GPT2, COG5, ABHD2, PDZD8,
FUT1, ADD3-AS1, CANT1, TNS4, MIR2110, MIR4315-1, ADM2, ZFAND3, EPHB4, ZNF205-AS1, GTPBP2, NFE2L2, NARS1, TMEM141, CHD2, LOC113230, PIK3C2B, DSG2, HMGCL, IVD, GUK1, KDM4A, ZNF777, CA9, ZNF205,
ANAPC16, AHCYL2, ZNF816, LOC100288846, CSNK1G3, CDC42EP1, GPSM2, TMEM45B, MLEC, EAF1, COXFA4L2, LINC01144, ZFAND1, SMARCA5-AS1, TMUB1, SKA1, KMT5B, RNF19B, ATE1, VPS37D, ZNF598, MKRN1, SLC41A3, ZNF613, WASL,
EPB41L2, DDAH1, SLC7A1, SLC67A1, AIFM3, BAZ2B, MSH4, AKAP7, RFXANK, SLC31A1, SLC67A2, ZBTB7A, MIA2, TMBIM6, GREP1, ZNF770, TST, SH3BGRL2, SACK1E, CBX4, SLC30A9, OSBP, EIF3CL, TSC22D1, MIR4453,
LNX1, CSNK1A1, PGPEP1, ZNF596, MYO5B, NRSN2-AS1, JDP2, RBCK1, WBP11P1, MKRN2OS, TPT1, FAT1, RREB1, ROCK2, SLC4A5, LOC100131373, RETSAT, ZNF816-ZNF321P, DHDH, ERBB3, FKBP8, EDF1, HSBP1L1, EPC1, LOC399900,
SIGIRR, ASAH2B, ZFAND2B, ADD3, RNF43, GTF2A2, KHNYN, NOXO1, MVB12A, TOLLIP-DT, IBA57, TMEM170A, TMEM54, GSKIP, SESN2, SOX9, ADAP1, TDP2, NBL1, MICOS10-NBL1, LCOR, EFNA3, LIN7C, ZNF649, PYCR1,
DGKQ, PHC2, PLIN4, ZNF511, SEL1L3, GPR35, TMEM191A, TTC19, MUC3B, GTPBP10, SREBF2, CARS1, CDC42SE2, ZKSCAN1, ZNF595, PIP5KL1, CHRNB1, MIR4685, PRR15L, LOC100129484, SIM2, TRIOBP, ZNF561, DCP1A, ZKSCAN3,
MXI1, PLCB3, GMEB1, KIF15, MAP7, FAAH, DNM2, LOC285074, LINC01011, SHB, EIF1, PLS1, MOCOS, VEGFA, ARHGAP44, FNBP1L, CNNM4, EPHB2, WDR45B, DENND1A, FOXO4, ABHD17C, RNF208, GLOD4, SIAE,
ANKRD37, ARHGAP12, RPL3, SLC67A1-AS, XPNPEP1, EPB41L4A-AS1, SLC44A4, GAREM1, SCARB2, HINT2, TXNL4B, METTL27, NOSTRIN, MUC3A, ABHD14B, PLEKHJ1, RAB33B, MISP, RCHY1, PSPC1, SEPTIN10, LOC143666, ECI1, ECH1, TSGA13,
SGPL1, ADPRM, UST, ERGIC1, MEX3D, VPS51, HSD17B12, ZNF524, TJP3, PTPN3, ZNF616, H2AC20, PKP2, NEBL, ARHGEF10L, ZNF773, TSSK6, TGIF1, RAB6A, ETFBKMT, MARCHF8, MIR4653, TOR4A, HEXIM2, ATP5F1B,
ZNRF3, TNFRSF11A, LURAP1L, FBXO24, SNORA50A, LSM4, PKDREJ, NAGS, UNC13B, ARHGAP32, SMIM20, CLIP2, ZNF426, VASP, ERN2, CALCOCO2, ACSL5, TIRAP, SNHG19, DENND4C, LIN54, TXNIP, DNAH6, CLCC1, FBXW4,
MLLT3, FAM13A, PDPK1, CYP51A1-AS1, RAB10, PEX11G, DHRS4L1, ZNF428, ZSCAN16, FGFBP3, NELFA, CASP2, ARMC10, PPP2R5C, ITGA6, LNX2, BSG, C4orf36, KLF3-AS1, CYP2S1, GATAD1, EPRS1, SATB1, CIRBP, BORCS6,
TRUB1, SNHG32, AXIN2, LMBRD1, NFE2L3, SERPINI1, PRR34, PAK1, ZNF321P, ATF6, CRYL1, UBXN1, NME7, PEX11A, ZNF277, ACAA1, CDKN1B, MIR1227, LOC100130746, RHBDD1, COPG2, MOB2, PECR, ITPK1, GAK,
HLCS, ATF1, USP54, ZNF33B, SIPA1L1, ARPIN-AP3S2, EEPD1, NPDC1, TMEM238, SATB2, CDC40, ZNF674, ZNF836, HFE, MKNK2, NKD1, ETV2, FRAT2, DUSP8, PHYKPL, NFIA, MIR3610, CCDC186, RHOU, LMTK1,
CCNB1IP1, DPYSL2, BORCS5, HOXA-AS3, SUCLG2, TLN2, BAIAP2L1, LOC643072, SSNA1, MLXIPL, UFSP2, TNFSF13, TCF25, NOXA1, LRP6, LGALS4, UFL1, RNA28S5, DQX1, LRIG3, TPRN, ZMYND12, SIAH1, SRRM5, TMEM139,
NBR2, SMPDL3A, LIME1, APOBR, SNX5, FAM13A-AS1, KIF27, TRAF7, GOT1, PRR34-AS1, USP6NL, ARSD, FLJ37035, MID1IP1, UQCRC1, RGMB-AS1, RAB20, SKP1P2, REX1BD, RNU7-1, COQ5, FSCN2, LRRFIP1, LINC00847, ABLIM2,
LOC283038, CDNF, DDIT3, COG3, SLC1A5, SLC37A3, EIF4EBP1, C6orf47, CSTF2, MGC72080, ETV6, SNRNP48, TCEA3, RPS17, FBXO31, KIF21B, LDHD, NOB1, TTC3P1, SERINC5, DNAJA3, FUT2, HOOK1, PPIG, AIFM2,
SDCBP2, SLC3A2, PTBP3, C19orf73, ECHS1, CCNP, LOC100652972, STUB1, TNRC6B, LAGE3P1, HNRNPL, ZNF419, WAC, SLC33A2, ZMYND15, PRKAR2A, DLG3, ARHGAP35, TXNL1, CC2D1A, RFFL, FOXK1, ETS2, SH3YL1, STT3B,
GMIP, DVL1, TCF20, SRPK2, POLL, EFNA4, THAP5, PPP1R36, RSPH1, TPPP, RAVER2, IPMK, ASS1, TSPAN12, RPL17, GABPB2, ALDH6A1, PACSIN2, TBX10, DLD, BUD31, KNDC1, CAPN5, LOC100507258, LOC100131347,
DLL4, DIAPH2, TMEM144, PATJ, AQP6, IRAK1BP1, MAP1LC3B2, NUB1, PSPH, MIR4453HG, GRTP1, C10orf95, ZNF699, SUGT1P3, SLC16A13, AK1, LOC100507577, ACVR2A, PTCH1, GLCE, ABITRAM, FRMD3, AFDN, MUS81, SGPP2,
S100A14, ZFAS1, TMC4, CREB1, TLE5, BCKDHA, CASK, PNPLA7, ZNF837, PTPRU, SOCS7, TRIM26, LRCH1, TNFRSF10C, CLDN12, PHF3, ZNF503, PPP1R15A, RBM15B, TENT4B, CAMSAP1, CMTM4, NDUFA6-DT, RN7SL2, ATPAF2,
LOC407835, DHRS4-AS1, PTPRE, EXD3, CHP1, ARL6IP4, CXCL16, ZNF703, EPB41L4B, ARVCF, YIPF3, AKAP3, LOC100288842, SLC7A11, CTDP1, LONP2, DGAT1, MTX3, GCH1, SH3BP2, LINC00324, RNF32, LRIG2, RNF187, H1-10,
ATP5IF1, DDRGK1, MIR1281, YTHDC2, RBM47, LOC646021, CACNB2, COX7A2L, VDR, AVL9, HNRNPUL2-BSCL2, ZBTB14, IGFBP4, SYF2, MFHAS1, MFSD6, PHACTR4, DNAJC27-AS1, VPS4B, P4HA1, PTPRB, RPH3AL, FAM47E, LOC100507546, RPS19BP1,
NHSL1, GPER1, SETD3, NFIL3, RAB25, MIR3605, RPS6KA1, ALDH2, IDH1, SNORC, GSDMA, CAT, DESI2, EIF4EBP3, CNOT1, ETFA, GNB2, EIF4G2, PYGB, MYCL, MAPK3, DENND11, ACVR2B-AS1, RFK, CAMSAP3,
BMI1, DUSP16, RPS6KA2, ARHGEF16, RAD51L3-RFFL, NR1H3, CDC73, LGALSL, STK39, CCNB3, BCKDHB, ABLIM1, STX17-AS1, LOC642423, CXADR, CRY1, NDE1, TRMT10A, PTK6, CDC42BPA, PPM1M, NT5C3A, ZNF581, SLC71A2, SUCLG1,
RNF126, SRC, YIPF4, ZNF391, FAM131B, NIPSNAP1, RELCH, KCNH2, ZNF184, MIR943, TXNDC12, PIGO, DNPH1, GOSR1, RPSA2, MMP15, CAMLG, LOC728323, ZNF619, C6orf52, GJD3, STX10, EHF, POC1B, GPHN,
CSNK2A2, SLC66A2, GHITM, FBXO8, PARD6A, MAP2K3, LOC100128979, CFD, FHIP1A, KLF11, TMEM63B, ZNF575, STAP2, TPMT, SRD5A3, ARLN, HK2, HOOK2, RPP14, ETV5, DHRS2, GLTPD2, RAD54B, INPP5J, ZDHHC20,
RIMKLA, AGO4, PLCD3, HNF1A, EXOC6, CD9, NDUFS1, AFTPH, PLEKHG3, LOC100507395, CFL1P1, SMARCA5, SYTL1, RPL17-C18orf32, HSD17B11, PPIL6, GSTZ1, JMY, PRO0611, ARRDC4, BMP4, PGGT1B, KYAT3, SLC25A23, GTF2A1,
DYNLT2, MFSD2A, GARS1, BBS2, CD46, MIR4695, SH3BP1, ERN1, RASSF1, MIR4263, CCDC28A, NOP53, EEF2, SPRED2, RNF123, POLR2J3, ATF3, ITPR2, FLNB, PLEKHH1, ACADVL

Genes (755):
KTN1, SF3A3, EIF2B3, ATP6V1C1, AAAS, NUDC, ODAD4, MT-TR, MT-TH, MAT2A, MT-TL1, CLPTM1L, MRPL9, MT-ND4L, JMJD6, EIF2B1, MT-TG, GPR75, ZFC3H1, LOC285819, B3GAT2, OGFRL1, DEGS1, FXR1, NXPE3,
POT1, CDC27, VPS13B, MT-ATP6, BTN2A2, ORC2, TBL3, ALG3, DRC2, TUBB, NAA15, UBAP2L, BAX, TTF1, MT-TE, EIF5B, PTCH2, SNORD56, SNORD1A, MSTO1, SMIM30, LOC100506844, FARSA, MT-TQ, ZKSCAN8P1,
RGS19, INTS3, CEP85L, TRIP13, GOLGA6L5P, BTN2A1, LOC100506276, MT-TT, INTS6L, AAR2, MSH3, MT-TM, ADORA2A-AS1, FBXL2, DNMT3A, TCERG1, DNAJC18, MT-CO2, MAGED2, FSD1L, EFCAB13, ABCF1, ASPHD2, ALG8, SCFD2,
NAALAD2, XPO5, CEP164, HNRNPDL, NME1, ABCE1, DCAF13, MT-TA, MT-ND5, MT-TK, SNORD45C, WNT3, TMEM170B, METTL13, STARD3NL, MT-ATP8, OAZ3, L3MBTL1, DMXL2, COPS5, HECTD2, MAP3K12, TUBA1A, TOGARAM1, SRRT,
MT-ND6, ICA1L, TTC21B, CERK, NCDN, HYLS1, CD160, EME1, GPN1, BATF3, NUDT1, SNORA71C, BTN2A3P, BOLA3-DT, VCP, RAB29, HSF2BP, WDR5, MSTO2P, NHLH1, KTI12, MTCL2, POLD1, SLC25A44, FBXO11,
CHST14, SLC12A5, SPAG16, PLEKHG2, FEN1, CD83, ZCCHC24, CSPG5, DRC1, ITGAM, SLC25A12, DHX40, CDH26, FAXC, METTL3, PIK3R4, SPMIP4, MSH6, GNG13, ZNF140, IK, IFT25, NOL6, LINC00933, ZBTB10,
PRKAR2B, SNORD103A, WDR54, KHDC4, HNRNPD, TTF2, PRPF4, SNTA1, INKA1, LUC7L3, C6orf62, UQCC1, CFP, EIF3B, SOAT1, CPNE2, TAF1B, SMAP1, MT-TS1, LINC00641, VEGFB, MIR573, ANKDD1A, LOC440600, CRNDE,
CACYBP, HSPH1, NICN1, HCCS, LHB, PABIR2, CEP290, GPRIN1, NRDC, SENP5, SYNJ1, ENOSF1, PRPF3, BOC, PNMA1, RASSF2, POLQ, SKIC3, SLC36A4, MT-TN, SCUBE3, SRSF5, DPF1, DNAAF10, ATP5MC1,
FKBP3, ZNF304, UBE2G2, SNHG33, AOX1, DPH2, PHTF1, SNORD119, IPPK, HECW2, POLR1G, TTI1, CCNE2, VAV2, SLC38A12, ZNF558, SLC24A5, LRRC69, STAT1, SRSF2, DCAF17, SEC13, TLCD5, CENPP, ZDHHC16,
GJC1, CIBAR1, ZNF222, AIMP2, WNT2B, RBMS1, TMEM225B, IFT80, DHDDS, SLC9B2, WDR77, KIF3C, MRE11, PGS1, PTRH2, ITPR1, VIRMA, LOC100289511, TRIM9, L3HYPDH, DONSON, CUL2, CHKA, ERI3, SRM,
PLEKHH2, ZNF530, OSBPL11, C2orf81, EMC3-AS1, MGC27345, APAF1, BSX, ATOX1, KCNMB3, LMOD1, SPECC1, GTF2H5, CENPO, PLCL2, SNRNP70, SNORD14B, RASSF8, LRP8, TBX1, USP15, ZNF143, GPR176, AP1M1, CHRM4,
NR3C1, ELOA-AS1, DNAH17, CBX1, GAB3, PRICKLE2, THOC1, TCEA2, TMEM237, MYO5A, TYMS, MYO1F, SPG7, LOC100506459, LOC90784, PFN4, CFAP20DC, ZNF605, SNORD12C, ZNF778, WDR11, DDX10, BTN3A1, NEK10, TMEM131L,
LCP1, SLC61A1, TBKBP1, SPOCK2, LMAN2L, LHX4-AS1, SOCS1, FTO, TMEM150C, BTN3A3, MT-TI, PPP2R1A, QKI, KATNAL1, RGS20, SLC38A6, SCAMP5, PKD1L1, MSANTD4, ZIC2, POLG2, E2F1, TBC1D9, TSPAN10, TARBP1,
GEMIN6, TRPC1, MT-TS2, ATM, ZWILCH, MT-TP, PIGW, ANKRD26, BACE1, KLHL5, GLYR1, MR1, PELP1, ORAI2, AS3MT, MINDY1, POLR2K, ATP6V1B1, BRMS1L, ADAMTSL4, TTC13, TCTN2, COMMD9, MALSU1, GALNS,
DNAAF1, FTSJ3, SYT15, CEP112, TMOD2, RBM19, EXOSC2, LY6G5B, TUBA1B, MTX1, TCTN1, CCNK, WDCP, KLC3, MEX3B, PLPP1, EIF1AD, SMC5-DT, CFAP206, POLR1HASP, ALG6, SCAMP3, COPRS, UNKL, NPFF,
C8orf44, SLC26A5, MIR3064, SACS, ELOA, SCN1B, SEC22A, CIART, SEC31A, GEMIN5, URB2, PRICKLE1, POMT2, IPO9, APH1B, HCG18, ARHGAP24, MT-TC, MARCHF1, GALNT18, FUZ, NEMP1, ULK2, GABBR1, TM2D1,
ANKRD33B, PIP5K1A, GRWD1, EIF4G3, DDX55, TMEM158, MT-TL2, EFTUD2, IFT122, SERHL2, IRF9, ZBTB9, LSM3, AURKAP1, DCAF13P3, NDUFB3, TACC1, SLC6A16, KCTD7, SIX1, KPNA2, ZNF512B, CEP152, GPATCH4, SNORD12,
RRP9, DSN1, SEPT5-GP1BB, LCTL, MT-TV, MT-TY, RIOX1, WFDC3, ZHX3, FLNA, STXBP5L, CUTC, TMEM266, MAP3K15, TTC14, POLD3, MRPL27, MIR4690, CNN1, CWF19L2, TYMSOS, BDH2, L3MBTL3, GPR135, SEPTIN5,
SOCS3, CENPS, HDAC9, MT-TW, SHROOM2, CLCN6, PPP2R3A, HAUS7, CALHM2, STX1B, ERVK13-1, MCM10, EPB41L4A, LIMD2, MT-TD, ANKS1B, GPR156, AMZ2, PSMC2, SANBR, SPATC1L, HLTF, MRPL36, TRIM52, TMEM121,
TEX28, ST3GAL5, ZBTB46, CDIN1, FSIP1, TLR6, MRPL38, ATP6V0D1, PTDSS1, H2BC6, STAT4, RPGRIP1, RECK, VPS33A, EPCIP-AS1, WDR4, SPARCL1, BCS1L, ADAM22, TANC2, DNAJA1, MORC2-AS1, MYL6B, SLC5A3, MNAT1,
DENND5A, MAN1C1, PCLO, DNAJB5, ISG20L2, THAP11, NDUFA12, GPM6B, SMG8, IMPA1, HHIPL2, ANKLE1, CENPBD1P, FAM216A, KDM6A, SNORD57, LINC01176, PELI2, TPST1, REC8, ASXL1, PRMT7, SNORA75, CHRNB2, CEP126,
BLVRA, CLNS1A, SUSD5, AHCTF1, ZNF114, FARP1, MIR4517, HDGFL3, ZFP69, TMCC2, ZSWIM8-AS1, LOC286367, RBM12B, HSPBP1, MAP6D1, LOC220729, MYH10, SNORD78, DNAJC25, ANAPC7, PRDM15, POLR3K, MNS1, UBE2V1, BICD2,
ABL2, NFATC1, GRAMD1A, TOPBP1, SNORD62B, GYG1, E2F3, SNORD58A, SDHAF2, GNB4, WHAMMP3, MAPRE1, SERPINF1, LCMT2, TXNDC9, UTP25, NLGN2, KCNE2, ATP11C, MTND2P28, PTRHD1, AGAP2, MOSMO, MRPL24, SYCP2,
MIR3682, DYNC2H1, DDX27, UTP20, C14orf119, IL12RB2, CATSPERE, MALAT1, HEATR4, PDE4B, TET1, MRPS17, SH2D3C, CCDC88A, CORO6, ITGA2B, RNASEH2A, EEF1AKMT3, TARDBP, NPIPB11, MFAP3, BST1, RAD1, CPAP, PRXL2C,
DDX46, COA3, CNPY4, IKBIP, DZIP1L, MUC1, TUBG1, EIF4E2, FANCB, NUMBL, GGCX, PPRC1, AGAP2-AS1, ZC3HAV1, EED, ACTL6A, SNORA62, KIFAP3, KIRREL2, INPP4A, TUBG2, DIP2C, PHAF1, MAP1A, NOP16,
ZC3H3, RRP15, UBE2E2, PABPC4, SCAF1, LHX4, EEF2KMT, ZNFX1, DHX9, IRX5, DHX37, RBM26, USPL1, ABCC5, ZNF22-AS1, ATP6V0A2, DLG1, DUT, PEDS1-UBE2V1, GGN, PRRC2A, SCG5, LTN1, NEIL1, STON1-GTF2A1L,
AKAP6, UBE2Q2P1, UBFD1, EMC3, NABP1, HEG1, BDP1, KBTBD4, KCTD12, GLIPR2, RHOBTB1, SNORD28, ARSB, HSPA8, NXF1, MIR1254-1, CROT, AFG3L1P, ZNF22, CCDC137, CD302, ZDHHC2, DPYD, UTP23, HSPE1,
KLHL3, TFAP2E, MYO15A, LOC100506639, ACTR10, ADCY3, SLC35B4, STK38, NINL, NUTF2, FRK, SUPT16H, PTPN1, ING5, IFT70A, TBC1D13, VASH1, SLC25A32, LAS1L, GRK3, MICAL3, RECQL, LOC100134822, RBX1, PNO1,
CCDC39, NUDT17, TIMM21, POLE4, IL11RA, ICE2, TRMT61B, VPS45, RDX, DST, PARP6, MYCBP2, ZNF655, THBS3, CC2D2A, ZNF182, NIM1K, PGBD4, SNORD15B, GRIK1, POP4, EPM2AIP1, ZNF281, TMED9, RAE1,
BID, TECPR2, NPIPB5, TNRC6A, LOC202181, NR4A2, COQ10A, SNORD12B, MIR548D1, GINS1, IRF3, AMOTL1, MT-TF, NELFCD, CCDC127, CLN5, HVCN1, CENPS-CORT, USP28, HSPA2, TIAM1, FAM50A, SAFB, GNRHR2, RBM12,
WIPF1, PACS1, AMPD2, ATRIP, HSD17B14
